Organism: Rattus norvegicus
Source: Rat Genome Database disease ontology annotations
Evidence codes: ISO sequence orthology

Genes annotated directly (5):
- Pex1 (peroxisomal biogenesis factor 1): ISO from OMIM; ISO from ClinVar PMID:10447258
- Pex5 (peroxisomal biogenesis factor 5): ISO from ClinVar
- Gatad1 (GATA zinc finger domain containing 1): ISO from ClinVar; ISO from ClinVar PMID:11389485; ISO from ClinVar PMID:16086329
- Pex2 (peroxisomal biogenesis factor 2): ISO from ClinVar PMID:25741868
- Pex3 (peroxisomal biogenesis factor 3): ISO from ClinVar PMID:25741868

Disease: peroxisome biogenesis disorder 1A
A Zellweger syndrome that has material basis in homozygous or compound heterozygous mutation in the PEX1 gene on chromosome 7q21.
Identifier: DOID:0080476
Synonyms: PBD1A; peroxisome biogenesis disorder 1A (Zellweger)
Parent terms: is a Zellweger syndrome
